Preadipocytes, Adipose
Homo sapiens, singleCellBase

Subtypes: Committed preadipocytes
Papers: Identification of a mesenchymal progenitor cell hierarchy in adipose tissue
Tissue: Adipose

Markers, PMID 31023895 (3):
PPARG, ICAM1, GGT5
